Organism: Homo sapiens
Source: Harmonizome dataset WikiPathways Pathways
Set type: pathway

Genes (87):
ABCA1, ALB, ALOX15B, ALOX5, ALOX5AP, APOA1, APOB, CAT, CBS, CCL2, CRP, CTH, DIO1, DIO2, DIO3, F2, F7, FLAD1, GGT1, GGT2P, GPX1, GPX2, GPX3, GPX4, GPX6,
GSR, HBA1, HBA2, HBB, ICAM1, IFNG, IL1B, IL6, INS, INSR, KMO, KYNU, LDLR, LOC100129518, MPO, MSRB1, MTHFR, MTR, NFKB1, NFKB2, PLAT, PLG, PNPO, PRDX1, PRDX2,
PRDX3, PRDX4, PRDX5, PTGS1, PTGS2, RELA, RFK, SAA1, SAA2, SAA2-SAA4, SAA3P, SAA4, SCARB1, SELENOF, SELENOH, SELENOI, SELENOK, SELENOM, SELENON, SELENOO, SELENOP, SELENOS, SELENOT, SELENOV, SELENOW,
SEPHS2, SERPINA3, SERPINE1, SOD1, SOD2, SOD3, TNF, TXN, TXNRD1, TXNRD2, TXNRD3, XDH

Set: Selenium Micronutrient Network(Homo sapiens)
Link: http://www.wikipathways.org/instance/WP15_r82705
